Organism: Mus musculus
Source: Gene Ontology annotations
Aspect: biological process
Evidence codes: IEA electronic annotation; IMP mutant phenotype; ISO sequence orthology; ISS sequence or structural similarity

Genes annotated directly (5):
- Atg7 (autophagy related 7): involved in, ISS; IEA; ISO
- Cav1 (caveolin 1, caveolae protein): involved in, IEA; ISO
- Fas (Fas cell surface death receptor): involved in, ISO
- Foxo1 (forkhead box O1): involved in, ISS; IEA; ISO
- Nox1 (NADPH oxidase 1): acts upstream of or within, IMP (occurs in pulmonary alveolar epithelial cell; occurs in lung) PMID:19661248; IMP (occurs in lung endothelial cell; occurs in lung) PMID:19661248

GO term: cellular response to hyperoxia
Any process that results in a change in state or activity of a cell (in terms of movement, secretion, enzyme production, gene expression, etc.) as a result of a stimulus indicating increased oxygen tension.
Identifier: GO:0071455
Synonyms: cellular response to hyperoxic stress; cellular response to increased oxygen tension
Parent terms: is a cellular response to increased oxygen levels; is a response to hyperoxia; is a cellular response to chemical stress
